Gene set: PF382
Species: Homo sapiens
Database: Harmonizome dataset CCLE Cell Line Gene Expression Profiles
Set type: cell line
Association: gene-cell line associations by differential expression of gene across cell lines
Measurement: gene expression by microarray

High expression (925):
TRAV6 CXorf65 HCG27 KCTD19 LOC284798 KIF15 FANCI TRAV13-1 LCK C14orf39 SYCE2 DIDO1 CIT ZNF548 STAT5B LOC440117 NEMP1 RAD21-AS1 EPHB6 KNTC1 FAM111A FAM13A-AS1 BARD1 CDKN2D NT5M
KIF14 POLQ ZGRF1 LOC100630918 CCR9 ZNF493 HJURP ATXN7 DCP2 SUGP2 CEP57 C21orf58 MKI67 GOLGA2P5 TRBC2 PAN2 CCDC15 MXD3 MTF2 AHSA2P NKTR AURKB NR2C2 RAD54L LOC100130503
PLCG1 CNTRL CASTOR3P ALDH1A2 LOC100132356 CD1C NTN5 HAUS5 ATP2A3 MYO7B MSS51 CD1A CDT1 TOX METTL14 RNF168 SCAI CGGBP1 ZC3H6 MSL2 HACE1 CARINH TCF7 ZNF137P KRT2
NCAPD3 ABHD18 CENPC NCAPG ZNF382 TTF1 SENP7 ATAD5 STAG2 ELOVL5 NCAPH CYTH2 GRK3 ATXN2L ZNF519 ARHGAP19 ZNF445 CEP135 DGKA TTK SRSF5 LOC100131347 NR2C1 MYO1G YPEL4
PRR11 SFI1 PIKFYVE GNL1 SIX6 CD40LG NEDD1 ZNF836 CCND3 IL2RG GNRH1 SAXO4 SEPTIN1 CEP152 KIF11 RDM1 CCNA2 DENND6A PGGHG EPM2AIP1 FAM184B MYEF2 PBRM1 EME1 CD3D
ZNF85 ZNF100 HDAC6 LOC100506379 CENPE LAMB2P1 ARHGAP4 RAD51AP1 H4C13 ZMYM2 SLC4A7 ZFP1 GTF3C5 PITPNM2 PROZ DNA2 H4C2 BLOC1S6 BUB1B NCAPD2 ZNF563 EPSTI1 CDK5RAP3 MOB1B PTAR1
KCTD1 NFATC2IP MELTF-AS1 YPEL1 LIG4 CDC25C H3C2 SMC4 ITGA4 ELOVL4 H4C4 NSD2 SMC2 EBLN2 KCNAB3 PRKD2 KNL1 DLGAP5 STMN1 ZNF767P RCCD1 ZNF266 N4BP2 HNRNPA2B1 ATP6AP1L
ZNF430 UBASH3A RAD54L2 GIMAP1 PLK4 EVL OGN RFWD3 SH2D1A LOC100507600 GPR174 SLC7A3 LINC01550 MFAP4 MZT1 CHI3L2 RCBTB2 SEPTIN6 THAP9 GTSE1 HP1BP3 CTC1 TUT4 GRAMD4 CCDC14
EFCAB5 CCNT2 PTCRA TIA1 SCARNA17 CD1B CCNB2 GXYLT2 RBM15 FYRD1 ZNF280D CD3E MPHOSPH9 CRLF3 CDK6 S100PBP TAF5 FYB1 CTDSPL2 ATAD2B H2BC13 TRPC3 GDF9 HNRNPH3 LOC100507530
ZNRF1 H3C3 KLHDC1 PCBP3 POMT1 TSHR ADAMTS17 CD1D ARPP21 KIF2C CXCR4 RRM1 YJEFN3 IDH2 KANSL3 TMEM143 TMPO ZNF136 WDHD1 GLB1L3 LRR1 DNHD1 CD69 FAM193B UBXN1
RRM2 RUNX1 SPICE1 FANCG NONO CHTF18 CDC7 USP44 PHF1 GIMAP2 DIP2A CEP85 GGNBP2 CHST12 ADA FIRRM DCAF1 SPAG5-AS1 BTAF1 PLXDC1 CD1E ZFC3H1 H3C7 H4C6 ZNF101
ERCC6L2 AMY2B CEP78 LRRC36 PRC1 RB1 MFSD8 CCNF DHX58 CD47 LOC100288637 TRPC4AP CCDC150 UBE2R2 BRCA2 TOPBP1 RNF44 MGAT4A GPRASP1 HYCC2 LOC51145 BLM SRSF4 MAL KCND1
ABCB7 HNRNPA3 LOC100505501 H2BC3 ZFP14 LOC100289230 SDE2 FANCA PARP2 CEP192 BLTP1 CDK1 UBR7 METTL4 CDPF1 RBBP4 SLC32A1 C9 PLCL1 CD8A POLD3 CNTROB ITIH4 C12orf57 LINC02210
ZNF529 ZZEF1 GABPB1-IT1 EXOSC9 EDC4 MLLT6 TTC31 H3C1 STRADA CKAP2L LOC100506274 RMST POLG DSN1 FHIP2A OBSCN CEP128 CKAP5 TICRR E2F7 H2BC8 INTS6-AS1 SPTAN1 ZAP70 IFNA6
DIAPH1 SLC30A4 H2AC16 AQP4-AS1 HES4 WSB1 TOP2A ZNF852 CD6 ARIH2OS ESPL1 RASA2 FAM24B HDAC4 GSDMB ASF1B CD300A TTC16 TUG1 NKAIN4 CTCF KIF3A NUDT9P1 KIF22 RORB
NUCB2 ACAP1 HELZ SMARCC2 ANXA2R DGKE EPHX2 H4C5 PAN3-AS1 HASPIN ANP32B FAM182B E2F8 SESTD1 L3MBTL3 TBC1D31 NBR2 STX16 LAT C10orf88 BTN3A1 EPB41L5 ZNF22-AS1 TRAF6 CCNL1
GRIPAP1 FLJ16779 BUD13 TASOR SETD5 LOC100130357 ITGB3BP CARF RHOXF1 LOC728743 LOC729296 C9orf40 SCNN1D FIGNL1 LOC554206 IL4 TMEM86B TSPAN7 RAB8B SOCS4 LCP2 N4BP2L2-IT2 RBM39 LRRC37B CLK3
H4C1 PPP1R1C CREBZF NCAPG2 THEMIS AGER ASPM CD3G ARHGEF7 TRAV5 GAL3ST4 NEIL3 ARID4A COG7 ZNF182 EFCAB12 SLC25A29 NEMP2 ZNF273 MAPRE1 ITGB1BP2 CEP120 ZNF518A TACC3 RBM33
HCFC1 MED12L PPWD1 RSBN1 ULBP1 ZNF684 CD2 NDST3 ZNF738 TUBGCP6 TFDP2 MND1 SLIT1 HAR1A MDM4 ZNF451 XRCC1 ZNF491 ZNF18 BCL11B SHFL PRKCQ EZH2 FBXO39 LOC100506124
NDUFB4 FNBP4 DCAF15 SAYSD1 AGO4 CASC15 CYP2U1 FANCM PAXBP1 POLE ZNF510 SEC31B PNISR MATCAP1 GKAP1 ORC1 ZC3H11A NUF2 TRAT1 XRN1 YTHDC1 TBC1D10C DCK ADAM33 NRROS
NOTCH1 BTN3A2 LOC100506844 PRKCZ DTL SASS6 CHD1 CRYGS TRAC LDLRAD4 DNAJC27 CDCA5 BUB1 N4BP2L1 FBXO43 MELK SUGT1P3 LZTFL1 LIN54 CD5 C2orf68 YTHDC2 ATG16L2 RFC5 MED23
MS4A5 ATAD2 ARHGAP19-SLIT1 KRI1 CARHSP1 SMC5 ITK USP20 CBFB EXO5 P2RY12 TTC14 CXXC1P1 LEF1 SRBD1 RBL1 CSRNP2 TPX2 TRBV7-3 PPP6R2 LINC00324 H3C11 CYSLTR2 TPT1-AS1 PDS5A
DOCK8 BORA PPM1A KPNA5 WDR33 BPTF KATNBL1 CKLF PTP4A2 ZBTB44 ZNF93 RUNX1-IT1 SPAG5 VIPR2 SOX4 VPS26B CDCA8 ZSCAN30 ATP2A1 DPP8 APRG1 CELF5 DENND2D STX17 CCHCR1
ZNF75D UBXN4 CR2 ANKZF1 ZNF678 DHX8 LYRM9 SPINK2 CIAO3 H1-3 RFC1 ANGPTL6 NFATC3 UBE2C ATM LOC100507534 VRK1 CDK5RAP2 TMIGD2 DEF6 MARCHF9 ODF1 UBE2A GUCA1B IGBP1
SPEN-AS1 TENT2 ARHGAP15 ZNF292 C17orf67 BRIP1 RAB37 RHOH MYCBPAP FRYL CNOT8 TRO ZNF143 TUBB KMT2A ENTPD4 RBBP6 SREK1IP1 TTLL13 GDF10 DKFZP586I1420 SYNRG LOC100128288 PABIR3 LUC7L2
PEX5L CDCA7 CRY1 HIRIP3 VAV1 NCBP3 SLC25A35 LOC286437 CDAN1 ACVR2B SS18L1 RANBP9 CHRNB1 LOC100131564 LOC283693 ARID1A BTN2A2 DICER1-AS1 ZBTB21 TMEM91 AP1G2 VAMP1 NGLY1 PRPF38A NKD2
GIMAP7 CEP85L BOLL C4orf33 MACF1 FAM76B ZNF540 ATXN3 NUSAP1 GNA15 TBC1D15 SIMC1 MCM6 KLF12 CHD2 TYMS ICOS CENPT FGF22 WDR48 EID2B DDX11 MIR29C SRRM1 HIPK1
RBMX SATB1 CEP57L1 DNTT KLC4 INPP5E RETN C4orf46 SP3 ZNF680 CPAP TAF7 CLEC4A CIRSR GTPBP1 C18orf54 FMNL1 TRAIP NFRKB LOC100506331 FAM193A ZNF875 ANKRD49 PDS5B LUC7L
ARGLU1 ALPK1 SLC46A3 IFT122 LPAR6 ARID2 TDP1 HSDL1 ZNF230 CHFR SMYD4 SFMBT1 FGFR1OP2 PBX4 SPSB3 SPNS3 AMN1 PHF2 ZNF671 PSIP1 WDR76 RBM10 SLTM SPACDR CFAP20
KLHL15 SAP25 CCM2 CMTM2 HMGB2 TENM1 EXOG BRD1 TSPOAP1 MED14 PPARA HADH MAP3K3 AFG3L1P LINC00528 ODF2 PAPOLG ZNF599 ARHGAP9 H4C7 CNOT6L CCDC17 CNOT2 PRKCB CEP63
HMGXB4 CCP110 CLSPN CCDC34 SMCHD1 JAKMIP1 MYH3 ZNF236 CHD6 SMARCA4 TMEM31 RRN3P3 NSMCE4A CENPK THOC2 LOC730236 MAGEE1 PLEKHH2 CENPU ABHD17B PTBP2 FLJ38379 ZEB1-AS1 ZC4H2 RBM4
TAPT1 USP11 ZNF611 DHX15 ACAD8 SH2D3C NRDE2 HMGN5 USP49 FAN1 RFXAP SASH3 LRRC28 SLF2 H2AC4 ZNF500 ZNF575 SP1 SAP130 ICAM2 C22orf39 FNBP1 PNN MAD2L2 ZNF711
PSMA3-AS1 C8orf44 RAG1 SGO2 KANSL1 JARID2 CEP70 LAIR1 SCN8A RSRC2 ZNF83 G2E3 ETAA1 TMEM132D CEP95 UBAP1L SUZ12 ATF2 TMEM71 SPATA46 PDE7A RAD9B CCNG2 SRPK2 CMAHP
PANK4 ZNF397 CAND1 CLUHP3 ATAT1 CCDC77 CEP131 IGIP R3HDM1 MARF1 ZNF700 POLK TNRC18 AMT ZNF345 TCHP AP4B1 H3C8 PCNX4 FBXO5 PIDD1 RTF1 ORC6 GCNA YLPM1
ZNF846 LINC03040 CEP44 PGM2L1 HPF1 SOCS7 LBR CCDC136 UHRF2 PPP2R5D ZNF107 CALCOCO2 CCDC82 TMEM198B KRT1 CDK2 RPAIN NDE1 NETO1 LINC00474 ENO2 LMBR1L ZNF43 SECISBP2 NUP98
MED30 CCDC163 NINL CEPT1 BHLHE23 LETMD1 CABLES2 LRIG2 LENG8 GRAP2 H2BC10 INSIG1 NIPBL HEMK1 CCDC88A TRIM36 TAL1 PSD2 NISCH NOD1 ZNF224 EDEM1 ADGRB2 MICB UBR2
FAM238C SYNJ1 KMT5A RBM5 LUC7L3 PRRT2 C2CD5 NF1 RAB9B MAP3K7 SEC24B TESPA1 SCML2 KLHL28 NOX3 LINC00173 LINC00685 PEX1 TRRAP ACTR1B MAN2A2 STK26 PER1 KHDC1 CFAP47

Low expression (479):
GPATCH4, VPS37C, PRDX4, SRPRB, AIMP2, POLR1C, METTL1, RRS1, EIF3B, PUS7, PNO1, CD63, ZNF593, PRXL2C, GLRX2, NR2F6, CDC14C, EBNA1BP2, BMAL1, L1TD1, MRPL40, NDUFB9, MICOS13, SLC66A1, NAGLU,
MRPS17, LOC401052, GFUS, CCDC86, TST, NDUFAF8, HS6ST3, NME1, PRELID1, CLBA1, TEX55, CCDC47, RHBDF2, GRINA, PDIA6, FCN3, MYDGF, MRPS23, PHB1, IFRD2, ALG3, CCPG1, RDH13, TBL2, ALDH1B1,
PSMB5, MRPS7, POLR2L, SLC35B2, NSMF, MRPL1, POR, NLN, DUSP15, TSPAN17, SLC1A7, HSPBP1, ECPAS, SPOPL, ACTN4, MRM1, POLL, NOP16, TMEM147, WDR4, MPST, DENND2A, COQ2, NOC2L, TTC36,
PTRH2, UTS2R, PTK2, ARHGEF12, VWA7, EMG1, MRPL24, USP36, B3GNT8, FIS1, PAK1IP1, IMPDH1, KRT81, TFB2M, SLC52A2, LINC00410, IMP4, PLXNB2, NT5DC3, DHX32, CIBAR1-DT, SNX8, TMEM150A, ADISSP, MRPL21,
COLGALT1, MRPS28, FLAD1, SLC35B1, FOXC2, GPT2, SERPINA4, EIF4G1, CRYGA, LOC100505666, CHLSN, TBK1, MGAT4B, CD151, RAPSN, COA4, PMM2, NXF5, XBP1, C11orf24, MICOS10, EIF4E2, NANS, TTTY5, SLC39A14,
TRMT1, UTP25, ECHS1, HRAS, RRP15, NKX2-5, SRXN1, SLC35F6, ELANE, TP53I3, UTP20, MRPL12, IPO4, TRUB2, AKT1S1, FAHD1, SPR, MAJIN, PTGES2, MRPL15, COMMD5, MORN2, CYP4X1, SLC15A3, EARS2,
MRTO4, ZSCAN9, PLOD3, CNPY2, PEA15, MRPL36, CARD9, YIF1A, DPCD, EMC1, ABCA2, CCDC50, FAM174C, SAMHD1, PHTF1, WDR46, HAND2-AS1, OR7C1, RPF2, LOC441204, ISOC2, TMEM234, TMEM208, SLC25A13, TRAPPC2L,
CELA2B, LAMTOR1, RPN2, LHX6, PTPN12, DOLK, RIPK2, SLC61A1, PUS1, CEMIP, NAA10, WDR3, DYNLL1, TTC27, SLC39A1, CRYBA2, MSRA, CDYL, NPTN, CYP51A1, GEMIN7, ENTR1, MBTPS2, SSB, G6PC3,
TK1, SLC52A1, ABHD12B, TIGD5, AHR, TRIM17, HSPG2, DRC4, MFSD1, UGGT2, FAM13C, EIF6, SLIRP, TRAM2, DDX49, ITPA, SEMA4C, TBL1Y, EXOSC4, SUMF1, RARS1, NAGPA, PLOD1, MGST3, POLR2F,
PWWP2B, TMEM192, NEK3, VAV2, ST7, COA3, MAPK12, WDR43, SPRYD3, NAA20, CLUH, DNLZ, PACSIN3, RIOX2, PHPT1, PES1, EVI5, APP, ATOX1, COA7, ZNF524, UBE2NL, DNAAF5, TEX261, SIK1,
ALG2, RALB, PCK1, RNH1, LAMC1, ATP6V0B, CFAP126, TMEM184B, FLCN, ZMPSTE24, RAB3IL1, NHP2, PEX10, PEPD, GOLIM4, ZBTB38, ATP6V0C, PEX11A, C10orf62, RPP40, ADI1, DNAJC30, MPEG1, PLBD2, PEX11G,
ZNF214, LRRC59, PDHX, TRMT61A, LOC730098, FOXA3, RIMS1, GNPNAT1, CEMP1, LOC339352, GTPBP4, SEC61A1, EBF2, PIGW, B4GALT7, CITED4, S100A6, BOD1, TACR1, DGCR5, DTD1, TAF13, MGC27382, DNAJB12, SRM,
TIMMDC1, ALPG, IL17C, IRAK1, TMEM54, SLC26A11, TOMM6, NDUFS1, CYC1, MGST2, TMEM223, DAD1, CTSA, SLC31A1, MRPL17, NOS2, HMOX2, ZNRF3, TSPAN9, WDR45B, MRPL41, SIL1, LAMP1, CABLES1, ZNF358,
ACVR2A, METTL26, AKR1C4, LZTS2, GPSM1, LANCL2, AP2A2, TIMM8A, CCL17, SCO2, SNORD114-3, AURKAIP1, SCGB1D1, ZBTB46, DOK3, LOC284788, NUDCD3, NEIL2, MRPL33, ATOH1, EI24, SBSN, EPRS1, CHGA, ZDHHC14,
EMC2, PCDHB18P, FXN, SYT2, HMBS, PLA2G4F, FARSB, GRPEL1, ZNHIT2, PPIL1, ACSL1, ZDHHC16, ABCB1, HHLA1, WNT11, NPY5R, LOC100268168, C17orf58, INPP5J, HSPA9, P4HA2, NDUFV3, TRAK1, OAZ3, LOC81691,
KCTD21, MYO1C, CYB561, TIMM50, UQCC5, FASTKD2, POLR1B, GAS2L3, ATP5MC1, PRMT5, MIPEP, SQSTM1, LGALS2, LOC645188, ZNF787, QTRT1, TLCD5, DRAM1, UBE2F, MIR3682, COPS7A, CLCC1, SPATA20, PHLDB1, FZD4,
MRPL58, LILRB3, DHH, NIFK, GET3, MTNR1B, PART1, CYP4F12, SIGLEC7, PSMG4, ACOT9, BCL2L2, ADCY9, MKKS, TMEM184C, BRSK2, PFAS, ETF1, DKKL1, FAM53A, PIGF, TNS3, CHCHD5, HSP90AB1, MATK,
MTSS1, NUDT19, CRYGB, HEATR5A, HMOX1, SLC75A1, KCNQ1DN, PYCR3, MTX3, DEF8, CST9L, PAX1, GALNT11, SSBP1, MCAT, TEF, SURF6, ZBTB45, ARF3, TRIAP1, TOM1L1, CLPTM1, CAMSAP2, MICALL1, FNDC3B,
WDR18, SERPINB6, SOX1, RARA, NHSL3, SKAP2, ELL2, MRPL51, PSEN2, SDF4, TNFRSF12A, REEP5, DSCAM, AK1, TCTN1, MT4, PDIA5, POLR3B, CDK4, IMPACT, RRBP1, USP46, GPR146, SDSL, HYAL2,
LRRC75B, BCAR1, MCL1, NIBAN2
